# heart morphogenesis (GO:0003007)

Organism: Drosophila melanogaster
Source: FlyEnrichr library GO Biological Process GeneRIF Predicted zscore
Set type: genes predicted for the term from their co-expression with genes already linked to it

Genes (56):
AGO2 Akap200 Akt Arf1 Cdc42 CG3251 chic cpa cpb Cul4 CycY Dark dos drk Eb1 emb ena Ge-1 Hem Hipk kibra Klp61F koi kuz l(2)gd1
loco Map205 MAPk-Ak2 Moe mop mst Pak3 pds5 Pi3K92E Pngl pnr pnt PPO3 RhoGAP18B Rip11 RNaseZ robo1 scra Sec6 SMC1 spi sqh Src42A Strica Swip-1
trr ush Vang vimar yata zfh1
